Organism: Homo sapiens
Source: HGNC gene groups

Members (9):
SLC17A1, SLC17A2, SLC17A3, SLC17A4, SLC17A5, SLC17A6, SLC17A7, SLC17A8, SLC17A9

Gene group: Solute carrier family 17 (SLC17)
References: PMID:23506876.
Identifier: HGNC group 2169
Parent terms: subgroup of Solute carrier families (SLC)
